GO term: killing of cells of another organism
Species: Gallus gallus
Database: Gene Ontology annotations
Description: Any process in an organism that results in the killing of cells of another organism, including in some cases the death of the other organism. Killing here refers to the induction of death in one cell by another cell, not cell-autonomous death due to internal or other environmental conditions.
Identifier: GO:0031640
Synonyms: killing of cells of other organism
Parent terms: is a cell killing; is a disruption of cell in another organism
Child terms with annotated genes: cytolysis in another organism (1); neutrophil-mediated killing of symbiont cell (1)
Aspect: biological process
Evidence codes: IBA biological aspect of ancestor; IEA electronic annotation

Genes annotated directly (1):
- GNLY (granulysin): involved in, IBA

Genes annotated directly: involved in, IEA (6):
C6, C8A, C8B, C8G, LYZ, TF

Further genes annotated to more specific terms (2):
PCYOX1L, LOC101748084
